TBC1D10C
Homo sapiens, Harmonizome dataset Pathway Commons Protein-Protein Interactions

TBC1 domain family, member 10C. The protein encoded by this gene has an N-terminal Rab-GTPase domain and a binding site at the C-terminus for calcineurin, and is an inhibitor of both the Ras signaling pathway and calcineurin, a phosphatase regulated by calcium and calmodulin. Genes encoding similar proteins are located on chromosomes 16 and 22. Multiple transcript variants encoding different isoforms have been found for this gene. [provided by RefSeq, Jan 2013] (NCBI Entrez Gene Database, 374403)

Link: http://www.ncbi.nlm.nih.gov/gene/374403
Set type: interacting protein
Association: protein-protein associations from low-throughput or high-throughput protein-protein interaction data
Measurement: association by data aggregation

Genes (3):
- APP (amyloid beta precursor protein)
- PPP3CB (protein phosphatase 3 catalytic subunit beta)
- PPP3R2 (protein phosphatase 3 regulatory subunit B, beta)
